Organism: Canis lupus familiaris
Source: Gene Ontology annotations
Aspect: biological process
Evidence codes: IEA electronic annotation

Genes annotated directly (2):
- A2M (alpha-2-macroglobulin): involved in, IEA
- SERPING1 (serpin family G member 1): involved in, IEA

GO term: negative regulation of complement activation, lectin pathway
Any process that stops, prevents, or reduces the rate of complement activation by the lectin pathway.
Identifier: GO:0001869
Synonyms: down regulation of complement activation, lectin pathway; down-regulation of complement activation, lectin pathway; downregulation of complement activation, lectin pathway; negative regulation of complement cascade, lectin pathway
Parent terms: is a regulation of complement activation, lectin pathway; is a negative regulation of innate immune response; is a negative regulation of complement activation
Regulates: negatively regulates complement activation, lectin pathway
